# cellular defense response

Organism: Gallus gallus
Source: Gene Ontology annotations
Aspect: biological process
Evidence codes: IEA electronic annotation

A defense response that is mediated by cells.

Genes annotated directly (1):
- RAB23 (RAB23, member RAS oncogene family): involved in, IEA

Identifier: GO:0006968
Synonyms: cellular defence response
Parent terms: is a defense response
